MYADM
Homo sapiens, miEAA, NPInter mature

microRNAs (56):
hsa-miR-3137, hsa-miR-34a-3p, hsa-miR-1299, hsa-miR-15b-3p, hsa-miR-941, hsa-miR-221-3p, hsa-miR-516b-3p, hsa-miR-34b-3p, hsa-miR-4309, hsa-miR-15a-3p, hsa-miR-96-3p, hsa-miR-194-3p, hsa-miR-329-3p, hsa-miR-516a-3p, hsa-miR-505-3p, hsa-miR-1271-5p, hsa-miR-3074-3p, hsa-miR-466, hsa-miR-297, hsa-miR-4294, hsa-miR-497-3p, hsa-miR-374a-3p, hsa-miR-182-3p, hsa-miR-424-3p, hsa-miR-506-3p,
hsa-miR-449a, hsa-miR-1909-3p, hsa-miR-3125, hsa-miR-603, hsa-miR-609, hsa-miR-449c-3p, hsa-miR-6838-5p, hsa-miR-921, hsa-miR-124-3p, hsa-miR-1224-3p, hsa-miR-654-3p, hsa-miR-195-3p, hsa-miR-634, hsa-miR-362-3p, hsa-miR-449b-3p, hsa-miR-3170, hsa-miR-642a-5p, hsa-miR-3128, hsa-miR-374b-3p, hsa-miR-34c-3p, hsa-miR-491-3p, hsa-miR-335-3p, hsa-miR-1251-5p, hsa-miR-324-3p, hsa-miR-3143,
hsa-miR-498-5p, hsa-miR-495-3p, hsa-miR-541-3p, hsa-miR-16-1-3p, hsa-miR-3198, hsa-miR-570-3p
